Pulmonary Stenosis
Homo sapiens, Harmonizome dataset DisGeNET Gene-Disease Associations

Link: https://www.disgenet.org/browser/0/1/0/C1956257
Set type: disease
Association: gene-disease associations curated from genetic association studies
Measurement: genetic association by data aggregation from genome-wide association and other genetic association studies

Genes (105):
- SARDH (sarcosine dehydrogenase)
- TRAF7 (TNF receptor associated factor 7)
- SMAD3 (SMAD family member 3)
- MAP2K2 (mitogen-activated protein kinase kinase 2)
- MLXIPL (MLX interacting protein like)
- VWF (von Willebrand factor)
- ZEB2 (zinc finger E-box binding homeobox 2)
- FBLN5 (fibulin 5)
- NEK8 (NIMA related kinase 8)
- CHST3 (carbohydrate sulfotransferase 3)
- GPC3 (glypican 3)
- DCHS1 (dachsous cadherin-related 1)
- ACAD8 (acyl-CoA dehydrogenase family member 8)
- NOTCH2 (notch receptor 2)
- STAT3 (signal transducer and activator of transcription 3)
- DHCR7 (7-dehydrocholesterol reductase)
- FAT4 (FAT atypical cadherin 4)
- MRAS (muscle RAS oncogene homolog)
- NDUFS2 (NADH:ubiquinone oxidoreductase core subunit S2)
- NOTCH1 (notch receptor 1)
- ARSD (arylsulfatase D)
- KRAS (KRas proto-oncogene, GTPase)
- BAZ1B (bromodomain adjacent to zinc finger domain 1B)
- CCDC22 (CCC complex scaffolding subunit CCDC22)
- EPHA2 (EPH receptor A2)
- JAG1 (jagged canonical Notch ligand 1)
- RAF1 (Raf-1 proto-oncogene, serine/threonine kinase)
- ALDH18A1 (aldehyde dehydrogenase 18 family member A1)
- FBN1 (fibrillin 1)
- RPL27 (ribosomal protein L27)
- FKTN (fukutin)
- TBL2 (transducin beta like 2)
- RAD21 (RAD21 cohesin complex component)
- GTF2I (general transcription factor IIi)
- CHD7 (chromodomain helicase DNA binding protein 7)
- CLIP2 (CAP-Gly domain containing linker protein 2)
- PDK1 (pyruvate dehydrogenase kinase 1)
- LIMK1 (LIM domain kinase 1)
- MAP3K7 (mitogen-activated protein kinase kinase kinase 7)
- NDUFB8 (NADH:ubiquinone oxidoreductase subunit B8)
- IGFBP7 (insulin like growth factor binding protein 7)
- ARHGAP31 (Rho GTPase activating protein 31)
- TMCO1 (transmembrane and coiled-coil domains 1)
- EFEMP2 (EGF-like fibulin extracellular matrix protein 2)
- PPP1CB (protein phosphatase 1 catalytic subunit beta)
- MGP (matrix Gla protein)
- GPC4 (glypican 4)
- NEK9 (NIMA related kinase 9)
- ROR2 (ROR family WNT receptor 2)
- LZTR1 (leucine zipper like post translational regulator 1)
- GATA4 (GATA binding protein 4)
- NRAS (NRAS proto-oncogene, GTPase)
- POLR3A (RNA polymerase III subunit A)
- LTBP2 (latent transforming growth factor beta binding protein 2)
- GATA6 (GATA binding protein 6)
- GALNT1 (polypeptide N-acetylgalactosaminyltransferase 1)
- WNT4 (Wnt family member 4)
- PMM2 (phosphomannomutase 2)
- MAP2K1 (mitogen-activated protein kinase kinase 1)
- TTN (titin)
- ELN (elastin)
- STRA6 (signaling receptor and transporter of retinol STRA6)
- SHOC2 (SHOC2 leucine rich repeat scaffold protein)
- ENPP1 (ectonucleotide pyrophosphatase/phosphodiesterase 1)
- WASHC5 (WASH complex subunit 5)
- SMC3 (structural maintenance of chromosomes 3)
- SEMA3E (semaphorin 3E)
- NF1 (neurofibromin 1)
- SURF1 (SURF1 cytochrome c oxidase assembly factor)
- RFC2 (replication factor C subunit 2)
- ADAMTS10 (ADAM metallopeptidase with thrombospondin type 1 motif 10)
- GTF2IRD1 (GTF2I repeat domain containing 1)
- NRXN1 (neurexin 1)
- TBX2 (T-box transcription factor 2)
- PRDM5 (PR/SET domain 5)
- PIGQ (phosphatidylinositol glycan anchor biosynthesis class Q)
- ZNF526 (zinc finger protein 526)
- STIM1 (stromal interaction molecule 1)
- BPTF (bromodomain PHD finger transcription factor)
- ZIC3 (Zic family zinc finger 3)
- BCOR (BCL6 corepressor)
- CYP24A1 (cytochrome P450 family 24 subfamily A member 1)
- USP9X (ubiquitin specific peptidase 9 X-linked)
- KANSL1 (KAT8 regulatory NSL complex subunit 1)
- PSMD12 (proteasome 26S subunit, non-ATPase 12)
- B4GALT7 (beta-1,4-galactosyltransferase 7)
- RAB23 (RAB23, member RAS oncogene family)
- PTPN11 (protein tyrosine phosphatase non-receptor type 11)
- RNF135 (ring finger protein 135)
- GDF1 (growth differentiation factor 1)
- B3GLCT (beta 3-glucosyltransferase)
- SCO2 (synthesis of cytochrome C oxidase 2)
- CDK13 (cyclin dependent kinase 13)
- HRAS (HRas proto-oncogene, GTPase)
- SOS1 (SOS Ras/Rac guanine nucleotide exchange factor 1)
- CNTNAP2 (contactin associated protein 2)
- SOS2 (SOS Ras/Rho guanine nucleotide exchange factor 2)
- G6PC3 (glucose-6-phosphatase catalytic subunit 3)
- RIT1 (Ras like without CAAX 1)
- CDC42 (cell division cycle 42)
- BRAF (B-Raf proto-oncogene, serine/threonine kinase)
- BMP2 (bone morphogenetic protein 2)
- ZNF469 (zinc finger protein 469)
- TAB2 (TGF-beta activated kinase 1 (MAP3K7) binding protein 2)
- NDUFAF3 (NADH:ubiquinone oxidoreductase complex assembly factor 3)
